Curated Gene Ontology annotations of one organism
Evidence codes: ISS sequence or structural similarity

host cell cytoplasm (cellular component, GO:0030430)
- Q84934 (Genome polyprotein): located in, ISS

host cell cytoplasmic vesicle (cellular component, GO:0044161)
- Q84934: located in, ISS

host cell nucleus (cellular component, GO:0042025)
- Q84934: located in, ISS

Organism: Plum pox virus SK 68
